# SOX17 (SRY-box transcription factor 17)

Organism: Homo sapiens
Source: TransmiR v3, ChIP-seq

Level 1: binding at a predicted promoter (195):
hsa-mir-1843 hsa-mir-5187 hsa-mir-4696 hsa-mir-4299 hsa-mir-3941 hsa-mir-30a hsa-mir-4655 hsa-mir-3688-2 hsa-mir-4644 hsa-mir-10401 hsa-mir-124-2 hsa-mir-181c hsa-mir-27a hsa-mir-182 hsa-let-7c hsa-mir-5011 hsa-mir-3173 hsa-mir-191 hsa-mir-3164 hsa-mir-6776 hsa-mir-4472-2 hsa-mir-8061 hsa-mir-340 hsa-mir-3927 hsa-mir-5583-2
hsa-mir-6827 hsa-mir-1827 hsa-mir-1200 hsa-mir-615 hsa-mir-6715b hsa-mir-504 hsa-mir-3683 hsa-mir-143 hsa-mir-3190 hsa-mir-10396b hsa-mir-6132 hsa-mir-6795 hsa-mir-28 hsa-mir-571 hsa-mir-7106 hsa-mir-765 hsa-mir-874 hsa-mir-4666a hsa-mir-5194 hsa-mir-3137 hsa-mir-1260b hsa-mir-181a-1 hsa-mir-664a hsa-mir-1248 hsa-mir-4646
hsa-mir-3680-2 hsa-mir-4304 hsa-mir-210 hsa-mir-4780 hsa-mir-1262 hsa-mir-4530 hsa-mir-5002 hsa-mir-548au hsa-mir-12126 hsa-mir-193a hsa-mir-4472-1 hsa-mir-5694 hsa-mir-6799 hsa-mir-577 hsa-mir-425 hsa-mir-5692b hsa-mir-6780b hsa-mir-6125 hsa-mir-548ao hsa-mir-200c hsa-mir-151a hsa-mir-10523 hsa-mir-6863 hsa-mir-4302 hsa-mir-4508
hsa-mir-3976 hsa-mir-3674 hsa-mir-486-2 hsa-mir-4485 hsa-mir-10396a hsa-mir-6083 hsa-mir-6734 hsa-mir-4448 hsa-mir-181d hsa-mir-328 hsa-mir-3188 hsa-mir-4536-2 hsa-mir-99a hsa-mir-3917 hsa-mir-7844 hsa-mir-4731 hsa-mir-6724-1 hsa-mir-330 hsa-mir-1178 hsa-mir-3145 hsa-mir-548o hsa-mir-124-1 hsa-mir-23a hsa-mir-320c-1 hsa-mir-548ag-1
hsa-mir-1243 hsa-mir-1303 hsa-mir-4770 hsa-mir-7845 hsa-mir-132 hsa-mir-6084 hsa-mir-3174 hsa-mir-4751 hsa-mir-3175 hsa-mir-3140 hsa-mir-145 hsa-mir-488 hsa-mir-3160-1 hsa-mir-4753 hsa-mir-1301 hsa-mir-582 hsa-mir-7107 hsa-mir-6073 hsa-mir-548u hsa-mir-6775 hsa-mir-12117 hsa-mir-5699 hsa-mir-4683 hsa-mir-636 hsa-mir-5006
hsa-mir-5186 hsa-mir-126 hsa-mir-4735 hsa-mir-671 hsa-mir-12136 hsa-mir-4720 hsa-mir-7706 hsa-mir-4327 hsa-mir-4451 hsa-mir-4745 hsa-mir-4277 hsa-mir-3124 hsa-mir-6724-4 hsa-mir-4526 hsa-mir-6850 hsa-mir-611 hsa-mir-664b hsa-mir-373 hsa-mir-12135 hsa-mir-6859-2 hsa-mir-629 hsa-mir-6724-3 hsa-mir-101-2 hsa-mir-4452 hsa-mir-603
hsa-mir-6823 hsa-mir-6724-2 hsa-mir-1293 hsa-mir-24-2 hsa-mir-1913 hsa-mir-4257 hsa-mir-3648-1 hsa-mir-6124 hsa-mir-766 hsa-mir-606 hsa-mir-8082 hsa-mir-335 hsa-mir-6165 hsa-mir-4521 hsa-mir-8059 hsa-mir-141 hsa-mir-5190 hsa-mir-1272 hsa-mir-3944 hsa-mir-675 hsa-mir-5582 hsa-mir-4776-1 hsa-mir-9898 hsa-mir-4329 hsa-mir-372
hsa-mir-3680-1 hsa-mir-139 hsa-mir-616 hsa-mir-371a hsa-mir-1302-10 hsa-mir-181b-1 hsa-mir-4761 hsa-mir-3147 hsa-mir-6847 hsa-mir-3651 hsa-mir-6761 hsa-mir-3648-2 hsa-mir-125b-2 hsa-mir-4681 hsa-mir-924 hsa-mir-103a-1 hsa-mir-548g hsa-mir-4640 hsa-mir-5688 hsa-mir-2355

Level 2: binding at a promoter supported by high-throughput data (21):
hsa-mir-1244-1 hsa-mir-1256 hsa-mir-302a hsa-mir-302b hsa-mir-302c hsa-mir-302d hsa-mir-3119-2 hsa-mir-3650 hsa-mir-367 hsa-mir-3973 hsa-mir-4794 hsa-mir-548f-1 hsa-mir-548s hsa-mir-548v hsa-mir-584 hsa-mir-6737 hsa-mir-6786 hsa-mir-6800 hsa-mir-6816 hsa-mir-6859-3 hsa-mir-943
